Organism: Mus musculus
Source: Mouse Genome Informatics, Mammalian Phenotype annotations of single-gene genotypes

Genes whose perturbation gives this phenotype (5):
- Tbc1d32 (TBC1 domain family, member 32): Tbc1d32<b2b2284Clo>/Tbc1d32<b2b2284Clo>
- Lmna (lamin A): Lmna<tm11Lgf>/Lmna<+> PMID:25652409
- Gucy1b1 (guanylate cyclase 1, soluble, beta 1): Gucy1b1<tm1.1Frb>/Gucy1b1<tm1.1Frb> PMID:17452643
- Spry2 (sprouty RTK signaling antagonist 2): Spry2<tm1Ayos>/Spry2<tm1Ayos> PMID:15937482
- Col19a1 (collagen, type XIX, alpha 1): Col19a1<tm1Rmz>/Col19a1<tm1Rmz> PMID:15302855

Phenotype: dilated esophagus
an expansion in the lumen volume of the part of the digestive canal through which food passes from the pharynx to the stomach
Identifier: MP:0004548
Synonyms: dilated esophagi; dilated oesophagus; esophageal dilation; esophagus dilation; oesophageal dilation; oesophagus dilation
Parent terms: is a abnormal esophagus morphology
